Disease: Sleep Apnea, Central
Species: Homo sapiens
Database: DisGeNET, all sources
UMLS: C0520680
Class: Disease or Syndrome

Score 0.1 to 0.3 (38):
- TAC1 (tachykinin precursor 1)
- TACR1 (tachykinin receptor 1)
- PHOX2B (paired like homeobox 2B)
- ASCL1 (achaete-scute family bHLH transcription factor 1)
- CHAT (choline O-acetyltransferase)
- COL13A1 (collagen type XIII alpha 1 chain)
- FGFR3 (fibroblast growth factor receptor 3)
- H3-3A (H3.3 histone A)
- MYO9A (myosin IXA)
- PRPS1 (phosphoribosyl pyrophosphate synthetase 1)
- PSAP (prosaposin)
- RET (ret proto-oncogene)
- SLC2A1 (solute carrier family 2 member 1)
- SLC18A3 (solute carrier family 18 member A3)
- SLC25A1 (solute carrier family 25 member 1)
- SNAP25 (synaptosome associated protein 25)
- VAMP1 (vesicle associated membrane protein 1)
- SLC35A2 (solute carrier family 35 member A2)
- WFS1 (wolframin ER transmembrane glycoprotein)
- TECPR2 (tectonin beta-propeller repeat containing 2)
- TBR1 (T-box brain transcription factor 1)
- DKK1 (dickkopf Wnt signaling pathway inhibitor 1)
- RPGRIP1L (RPGRIP1 like)
- COQ2 (coenzyme Q2, polyprenyltransferase)
- TMEM216 (transmembrane protein 216)
- AHI1 (Abelson helper integration site 1)
- QRICH1 (glutamine rich 1)
- INPP5E (inositol polyphosphate-5-phosphatase E)
- CCDC47 (coiled-coil domain containing 47)
- SLC5A7 (solute carrier family 5 member 7)
- CEP290 (centrosomal protein 290)
- NACC1 (nucleus accumbens associated 1)
- SYT2 (synaptotagmin 2)
- NADK2 (NAD kinase 2, mitochondrial)
- NALCN (sodium leak channel, non-selective)
- TSEN54 (tRNA splicing endonuclease subunit 54)
- AGRN (agrin)
- CISD2 (CDGSH iron sulfur domain 2)

Score below 0.1, mostly text-mined (84):
- CSH1 (chorionic somatomammotropin hormone 1)
- CSH2 (chorionic somatomammotropin hormone 2)
- ALAS2 (5'-aminolevulinate synthase 2)
- ERCC8 (ERCC excision repair 8, CSA ubiquitin ligase complex subunit)
- HSPA9 (heat shock protein family A (Hsp70) member 9)
- REM1 (RRAD and GEM like GTPase 1)
- SLC25A38 (solute carrier family 25 member 38)
- CPAP (centrosome assembly and centriole elongation protein)
- ALDH2 (aldehyde dehydrogenase 2 family member)
- BDNF (brain derived neurotrophic factor)
- EPO (erythropoietin)
- ERCC6 (ERCC excision repair 6, chromatin remodeling factor)
- GZMB (granzyme B)
- HMOX1 (heme oxygenase 1)
- ABCB1 (ATP binding cassette subfamily B member 1)
- FOXP3 (forkhead box P3)
- AHR (aryl hydrocarbon receptor)
- AKT1 (AKT serine/threonine kinase 1)
- AKR1B1 (aldo-keto reductase family 1 member B)
- ANXA5 (annexin A5)
- APOE (apolipoprotein E)
- BMP2 (bone morphogenetic protein 2)
- MYRF (myelin regulatory factor)
- CAT (catalase)
- CD38 (CD38 molecule)
- CDKN1A (cyclin dependent kinase inhibitor 1A)
- COMT (catechol-O-methyltransferase)
- CRP (C-reactive protein)
- CYBB (cytochrome b-245 beta chain)
- CYP3A5 (cytochrome P450 family 3 subfamily A member 5)
- ERCC2 (ERCC excision repair 2, TFIIH core complex helicase subunit)
- ERCC3 (ERCC excision repair 3, TFIIH core complex helicase subunit)
- ERCC5 (ERCC excision repair 5, endonuclease)
- MS4A2 (membrane spanning 4-domains A2)
- GTF2H1 (general transcription factor IIH subunit 1)
- GTF2H2 (general transcription factor IIH subunit 2)
- GTF2H3 (general transcription factor IIH subunit 3)
- GTF2H4 (general transcription factor IIH subunit 4)
- IL2RA (interleukin 2 receptor subunit alpha)
- IL2RB (interleukin 2 receptor subunit beta)
- IL6 (interleukin 6)
- IL7R (interleukin 7 receptor)
- IL10 (interleukin 10)
- IL18 (interleukin 18)
- INSRR (insulin receptor related receptor)
- ISG20 (interferon stimulated exonuclease gene 20)
- LEP (leptin)
- MET (MET proto-oncogene, receptor tyrosine kinase)
- NOS3 (nitric oxide synthase 3)
- OLR1 (oxidized low density lipoprotein receptor 1)
- PCYT1A (phosphate cytidylyltransferase 1A, choline)
- PECAM1 (platelet and endothelial cell adhesion molecule 1)
- PKM (pyruvate kinase M1/2)
- PLCB4 (phospholipase C beta 4)
- PON1 (paraoxonase 1)
- PPID (peptidylprolyl isomerase D)
- MAPK3 (mitogen-activated protein kinase 3)
- PSG5 (pregnancy specific beta-1-glycoprotein 5)
- CCL2 (C-C motif chemokine ligand 2)
- CCL3 (C-C motif chemokine ligand 3)
- SFRP1 (secreted frizzled related protein 1)
- SLC5A3 (solute carrier family 5 member 3)
- SMN1 (survival of motor neuron 1, telomeric)
- SMN2 (survival of motor neuron 2, centromeric)
- TGFB1 (transforming growth factor beta 1)
- TPO (thyroid peroxidase)
- VEGFA (vascular endothelial growth factor A)
- TRPV1 (transient receptor potential cation channel subfamily V member 1)
- XIST (X inactive specific transcript)
- DLK1 (delta like non-canonical Notch ligand 1)
- PPIF (peptidylprolyl isomerase F)
- NES (nestin)
- TBC1D9 (TBC1 domain family member 9)
- SUN1 (Sad1 and UNC84 domain containing 1)
- HSPB7 (heat shock protein family B (small) member 7)
- DLL1 (delta like canonical Notch ligand 1)
- PHF11 (PHD finger protein 11)
- PNO1 (partner of NOB1 homolog)
- SLC12A9 (solute carrier family 12 member 9)
- GTF2H5 (general transcription factor IIH subunit 5)
- MIRLET7I (microRNA let-7i)
- MIR144 (microRNA 144)
- ERICD (E2F1-regulated inhibitor of cell death)
- CERNA3 (competing endogenous lncRNA 3 for miR-645)
